# diffuse gastric cancer

Organism: Homo sapiens
Source: Alliance of Genome Resources disease annotations
Evidence codes: IAGP association of genotype and phenotype

A stomach cancer that is characterized by development of diffuse (signet ring cell) gastric cancer underneath the stomach lining.

Associated genes (1):
- MAP3K1 (mitogen-activated protein kinase kinase kinase 1): implicated, IAGP PMID:24759887

Further genes annotated to more specific terms (1):
CDH1

Identifier: DOID:0080763
Parent terms: is a stomach cancer
Child terms with annotated genes: hereditary diffuse gastric cancer (1)
